NAD-dependent protein biotinidase activity (GO:0106420)
Homo sapiens, miEAA, GO Annotations indirect mature

microRNAs (8):
hsa-miR-15b-3p, hsa-miR-148b-3p, hsa-miR-15b-5p, hsa-miR-195-5p, hsa-miR-26b-5p, hsa-miR-15a-5p, hsa-miR-16-5p, hsa-miR-103a-3p
